Organism: Homo sapiens
Source: MSigDB 2026.2.Hs, Human Phenotype Ontology

Members (28):
- AMOTL1 (angiomotin like 1)
- ARHGAP29 (Rho GTPase activating protein 29)
- ARHGEF38 (Rho guanine nucleotide exchange factor 38)
- ASXL1 (ASXL transcriptional regulator 1)
- BMP4 (bone morphogenetic protein 4)
- CDH1 (cadherin 1)
- CHUK (component of inhibitor of nuclear factor kappa B kinase complex)
- COBLL1 (cordon-bleu WH2 repeat protein like 1)
- DLG1 (discs large MAGUK scaffold protein 1)
- DLX4 (distal-less homeobox 4)
- DMRT2 (doublesex and mab-3 related transcription factor 2)
- GLI2 (GLI family zinc finger 2)
- HYAL2 (hyaluronidase 2)
- IRF6 (interferon regulatory factor 6)
- KCNK3 (potassium two pore domain channel subfamily K member 3)
- MAU2 (MAU2 sister chromatid cohesion factor)
- MED12 (mediator complex subunit 12)
- MED16 (mediator complex subunit 16)
- MSX1 (msh homeobox 1)
- NECTIN1 (nectin cell adhesion molecule 1)
- PDGFRA (platelet derived growth factor receptor alpha)
- PTCH1 (patched 1)
- RIC1 (RIC1 partner of RAB6A GEF complex)
- RPL26 (ribosomal protein L26)
- SIX3 (SIX homeobox 3)
- SLC26A2 (solute carrier family 26 member 2)
- SPOP (speckle type BTB/POZ protein)
- TP63 (tumor protein p63)

Gene set: HP_BILATERAL_CLEFT_PALATE
Bilateral cleft palate. Nonmidline cleft palate on the left and right sides. [https://orcid.org/0000-0002-0736-9199]
Exact source: HP:0100337
